GO0050771 negative regulation of axonogenesis
Homo sapiens, miEAA, miRWalk GO mature

microRNAs (71):
hsa-let-7c-5p hsa-let-7e-5p hsa-miR-1-3p hsa-miR-101-3p hsa-miR-103a-3p hsa-mir-106a hsa-mir-106b hsa-miR-106b-5p hsa-miR-107 hsa-miR-122-5p hsa-miR-124-3p hsa-miR-132-3p hsa-miR-133a-3p hsa-miR-138-5p hsa-miR-141-3p hsa-miR-144-3p hsa-miR-146b-5p hsa-miR-148b-3p hsa-miR-151a-5p hsa-miR-155-5p hsa-miR-16-5p hsa-miR-17-5p hsa-miR-181b-5p hsa-miR-183-5p hsa-miR-185-5p
hsa-miR-18a-5p hsa-miR-192-5p hsa-miR-193a-3p hsa-miR-193b-3p hsa-miR-19a-3p hsa-miR-19b-3p hsa-miR-200c-3p hsa-miR-20a-5p hsa-miR-21-5p hsa-miR-214-3p hsa-miR-215-5p hsa-miR-216a-5p hsa-miR-217-5p hsa-miR-22-3p hsa-miR-221-3p hsa-miR-222-3p hsa-miR-23a-3p hsa-miR-23b-3p hsa-miR-26a-5p hsa-miR-29a-3p hsa-miR-29b-3p hsa-miR-30c-5p hsa-mir-31 hsa-miR-31-3p hsa-miR-31-5p
hsa-miR-320a-3p hsa-miR-320c hsa-miR-331-3p hsa-miR-335-5p hsa-miR-33a-5p hsa-miR-34a-5p hsa-miR-375-3p hsa-miR-423-5p hsa-miR-484 hsa-miR-494-3p hsa-miR-505-3p hsa-miR-519a-3p hsa-miR-519c-3p hsa-miR-519d-3p hsa-miR-562 hsa-miR-7-5p hsa-miR-744-5p hsa-miR-877-3p hsa-miR-92a-3p hsa-miR-92b-3p hsa-miR-93-5p
